factorstimulated
Homo sapiens, Harmonizome dataset GeneRIF Biological Term Annotations

Set type: biological term
Association: gene-biological term associations from literature-supported statements describing functions of genes
Measurement: association by literature curation

Genes (26):
ADAM17, AKT1, AKT2, ASAP3, CUL7, DUSP1, DUSP5, DUSP6, EGFR, FBXW8, GRB2, HABP2, HGF, HLA-G, ITGB1, LIMK1, MAPK1, MAPK3, MAPK7, MET, NOX1, PAK4, PGR, PIK3CG, TBC1D3,
TNFAIP6
